proliferative mesenchymal progenitor cell, Lung
Mus musculus, CellMarker 2.0

Papers: Building and Regenerating the Lung Cell by Cell. Physiological reviews 2019 (PMID 30427276)
Tissue: Lung
Condition: normal

Marker genes (6):
- Fgf7 (fibroblast growth factor 7): review (PMID 30427276)
- Hoxb5 (homeobox B5): review (PMID 30427276)
- Pdgfra (platelet derived growth factor receptor, alpha polypeptide): review (PMID 30427276)
- Snai2 (snail family zinc finger 2): review (PMID 30427276)
- Tbx3 (T-box 3): review (PMID 30427276)
- Top2a (topoisomerase (DNA) II alpha): review (PMID 30427276)
